microRNA set: Primary Focal Segmental Glomerulosclerosis FSGS
Species: Mus musculus
Database: miEAA, miRPathDB WikiPathways mature

microRNAs (9):
mmu-miR-203-5p mmu-miR-29a-3p mmu-miR-29b-2-5p mmu-miR-29b-3p mmu-miR-34a-3p mmu-miR-376a-3p mmu-miR-6365 mmu-miR-7073-3p mmu-miR-879-5p
